Organism: Homo sapiens
Source: Harmonizome dataset GeneRIF Biological Term Annotations
Set type: biological term
Association: gene-biological term associations from literature-supported statements describing functions of genes
Measurement: association by literature curation

Genes (17):
ABCB1, ALB, CNR1, CNR2, CYBA, FAAH, GPR55, MAPK1, MAPK3, MIR494, MIR665, NOX4, RAB11FIP1, RAB5A, RHOA, TNF, TRPV1

Set: cb2
